decreased cellular CDP level
Schizosaccharomyces pombe, PomBase single-locus phenotype annotations

A cell phenotype observed in the vegetative growth phase of the life cycle in which the amount of CDP measured in the cell is lower than normal.

Identifier: FYPO:0006700
Synonyms: decreased cellular CDP level during vegetative growth; reduced cellular CDP level
Parent terms: is a decreased level of substance in cell during vegetative growth

Genes whose perturbation gives this phenotype (2):
- cwh43 (glycosylceramide biosynthesis protein): cwh43-G753R (amino_acid_mutation, Not assayed or wild type, Other) PMID:30072439
- sam1 (S-adenosylmethionine synthetase): sam1-1 (amino_acid_mutation, Not assayed or wild type, Substance quantification) PMID:30240645; sam1-3 (amino_acid_mutation, Not assayed or wild type, Substance quantification) PMID:30240645
